GO term: histone H3K79 methyltransferase activity
Species: Drosophila melanogaster
Database: Gene Ontology annotations
Description: Catalysis of the reaction: S-adenosyl-L-methionine + histone H3 L-lysine (position 79) = S-adenosyl-L-homocysteine + histone H3 N6-methyl-L-lysine (position 79). This reaction is the addition of a methyl group to the lysine residue at position 79 of the histone H3 protein.
Identifier: GO:0031151
Synonyms: histone H3K79 methylase activity; histone lysine N-methyltransferase activity (H3-K79 specific); histone methylase activity (H3-K79 specific); histone methyltransferase activity (H3-K79 specific); histone-H3K79 methyltransferase activity
Parent terms: is a protein-lysine N-methyltransferase activity; is a histone H3 methyltransferase activity
Child terms with annotated genes: histone H3K79 monomethyltransferase activity (1); histone H3K79 dimethyltransferase activity (1); histone H3K79 trimethyltransferase activity (1)
Aspect: molecular function
Evidence codes: IBA biological aspect of ancestor; IEA electronic annotation

Genes annotated directly (1):
- gpp (grappa): enables, IEA; IBA
